# Human rhinovirus A29 2C

Organism: Homo sapiens
Source: Enrichr library Virus-Host PPI P-HIPSTer 2020
Set type: human proteins that interact, or are predicted to interact, with a virus or viral protein
Resource: http://phipster.org/

Genes (23):
BRCA1, GRB2, YWHAE, MCM7, YWHAG, ATM, STAT1, ATP5F1B, YWHAB, SRC, CFTR, TAP2, PAICS, SFN, HDAC1, VCP, YWHAQ, YWHAH, YWHAZ, TERF2, STAT3, TERF1, TK1
